# TRNA Pseudouridine Synthesis (GO:0031119)

Organism: Homo sapiens
Source: Enrichr library GO Biological Process 2026
Set type: genes annotated to a Gene Ontology biological process
Resource: http://www.geneontology.org/

Genes (9):
- RPUSD4 (RNA pseudouridine synthase D4)
- TRUB2 (TruB pseudouridine synthase family member 2)
- PUS3 (pseudouridine synthase 3)
- RPUSD1 (RNA pseudouridine synthase domain containing 1)
- TRUB1 (TruB pseudouridine synthase family member 1)
- PUSL1 (pseudouridine synthase like 1)
- PUS10 (pseudouridine synthase 10)
- PUS1 (pseudouridine synthase 1)
- PUS7 (pseudouridine synthase 7)
